Set: Restless legs syndrome
Species: Homo sapiens
Database: Enrichr library PheWeb 2019
Set type: genes mapped to variants associated with a trait
Resource: http://pheweb.sph.umich.edu/

Genes (26):
- AC093802.1
- AFAP1 (actin filament associated protein 1)
- C3orf22 (chromosome 3 open reading frame 22)
- CACNA1A (calcium voltage-gated channel subunit alpha1 A)
- CFAP418 (cilia and flagella associated protein 418)
- CHST13 (carbohydrate sulfotransferase 13)
- CPPED1 (calcineurin like phosphoesterase domain containing 1)
- DNAI4 (dynein axonemal intermediate chain 4)
- DNTTIP2 (deoxynucleotidyltransferase terminal interacting protein 2)
- EHMT1 (euchromatic histone lysine methyltransferase 1)
- ELAVL2 (ELAV like RNA binding protein 2)
- GALNT18 (polypeptide N-acetylgalactosaminyltransferase 18)
- GIGYF1 (GRB10 interacting GYF protein 1)
- GNB2 (G protein subunit beta 2)
- KATNAL1 (katanin catalytic subunit A1 like 1)
- L3MBTL4 (L3MBTL histone methyl-lysine binding protein 4)
- MANEAL (mannosidase endo-alpha like)
- MEIS1 (Meis homeobox 1)
- MGAT5 (alpha-1,6-mannosylglycoprotein 6-beta-N-acetylglucosaminyltransferase)
- MIS18BP1 (MIS18 binding protein 1)
- NECTIN1 (nectin cell adhesion molecule 1)
- POP7 (POP7 ribonuclease P/MRP subunit)
- QDPR (quinoid dihydropteridine reductase)
- RYR3 (ryanodine receptor 3)
- UROC1 (urocanate hydratase 1)
- ZNF618 (zinc finger protein 618)
